myeloid cell homeostasis
Canis lupus familiaris, Gene Ontology annotations

The process of regulating the proliferation and elimination of myeloid cells such that the total number of myeloid cells within a whole or part of an organism is stable over time in the absence of an outside stimulus.

Identifier: GO:0002262
Parent terms: is a immune system process; is a homeostasis of number of cells
Child terms with annotated genes: neutrophil homeostasis (5); erythrocyte homeostasis (45); monocyte homeostasis (1); eosinophil homeostasis (1)
Aspect: biological process
Evidence codes: IEA electronic annotation

Genes annotated directly (1):
- SH2B3 (SH2B adaptor protein 3): involved in, IEA

Further genes annotated to more specific terms (49):
A0A8I3P9J1, ABCB10, AHSP, ALAS1, ALAS2, ANXA1, CASP3, CDIN1, CDK5RAP3, CEBPG, DMTN, EPAS1, EPO, FLVCR1, G6PD, GATA1, HBA, HBB, HBM, HCLS1, HMGB1, HMOX1, HSPA9, IL6, JAK2,
KCNQ1, KIT, KLF1, KMT2E, LOC100855634, LOC485255, LOC609402, MED1, MFHAS1, MIMS2, MPIG6B, NEMP1, RACGAP1, RCOR1, SLC1A5, SLC25A38, SLC25A40, SMIM1, TRAF3IP2, TSPO2, UBA5, XKR8, ZBTB7A, ZFPM1
